Organism: Xenopus laevis
Source: Xenbase phenotype annotations

Genes whose perturbation gives this phenotype (4):
- ihh.L (indian hedgehog L homeolog): mRNA injection PMID:22309705
- ihh.S (indian hedgehog S homeolog): mRNA injection PMID:22309705
- lif.L (LIF, interleukin 6 family cytokine L homeolog): mRNA injection PMID:30578761
- lif.S (LIF, interleukin 6 family cytokine S homeolog): mRNA injection PMID:30578761

Phenotype: decreased width of the neural plate
skinny or decreased width of the neural plate.
Identifier: XPO:0103829
Synonyms: skinny neural plate
